phosphate ion transmembrane transport
Aspergillus nidulans FGSC A4, Gene Ontology annotations

The process in which a phosphate is transported across a membrane.

Identifier: GO:0035435
Synonyms: phosphate ion membrane transport
Parent terms: is a phosphate ion transport; is a transmembrane transport
Child terms with annotated genes: phosphate ion export across plasma membrane (1); mitochondrial phosphate ion transmembrane transport (3)
Aspect: biological process
Evidence codes: IBA biological aspect of ancestor

Genes annotated directly: involved in, IBA (8):
ANIA_00870, ANIA_02977, ANIA_08956, ANIA_10782, ANIA_03781, ANIA_10343, ANIA_11011, ANIA_06254

Further genes annotated to more specific terms (1):
ANIA_04733
